Organism: Drosophila melanogaster
Source: FlyEnrichr library GO Molecular Function 2018
Set type: genes annotated to a Gene Ontology molecular function

Genes (16):
- PolA1 (DNA polymerase alpha subunit 1)
- PolA2 (DNA polymerase alpha subunit 2)
- PolD1 (DNA polymerase delta subunit 1)
- PolD2 (DNA polymerase delta subunit 2)
- PolE1 (DNA polymerase epsilon subunit 1)
- PolE2 (DNA polymerase epsilon subunit 2)
- PolG1 (DNA polymerase gamma subunit 1)
- PolG2 (DNA polymerase gamma subunit 2)
- PolH (DNA polymerase eta)
- PolI (DNA polymerase iota)
- PolQ (DNA polymerase theta)
- PolZ1 (DNA polymerase zeta subunit 1)
- Prim1 (DNA primase subunit 1)
- Prim2 (DNA primase subunit 2)
- Trf4-1 (Topoisomerase related function 4-1)
- Trf4-2 (Topoisomerase related function 4-2)

Gene set: DNA-directed DNA polymerase activity (GO:0003887)
